Set: TG(20:3n6/20:1(11Z)/18:4(6Z,9Z,12Z,15Z))
Species: Homo sapiens
Database: Harmonizome dataset HMDB Metabolites of Enzymes
Link: http://www.hmdb.ca/metabolites/HMDB53791
Set type: metabolite
Association: protein-metabolite associations by manual literature curation
Measurement: association by literature curation

Genes (34):
APOA1, APOA4, APOA5, APOB, APOC3, APOE, CD36, CEL, CES1, CETP, CPT1A, CPT1B, CPT2, DGAT1, DGAT2, LIPA, LIPC, LIPE, LIPF, LIPG, LPL, MGLL, MOGAT1, MOGAT2, MOGAT3,
MTTP, P4HB, PLB1, PNLIP, PNLIPRP1, PNLIPRP2, PNPLA3, PNPLA4, SLC27A1
